Disease: Weill-Marchesani syndrome 1
Species: Homo sapiens
Database: Alliance of Genome Resources disease annotations
Description: A Weill-Marchesani syndrome that has material basis in homozygous or compound heterozygous mutation in the ADAMTS10 gene on chromosome 19p13.
Identifier: DOID:0061273
Synonyms: ADAMTS10-RELATED CONDITION; WMS1
Parent terms: is a Weill-Marchesani syndrome; is a autosomal recessive disease
Evidence codes: IAGP association of genotype and phenotype

Associated genes (1):
- ADAMTS10 (ADAM metallopeptidase with thrombospondin type 1 motif 10): implicated, IAGP
